microRNA set: postsynaptic density organization
Species: Homo sapiens
Database: miEAA, miRPathDB GO Biological process mature

microRNAs (6):
hsa-miR-138-5p hsa-miR-153-3p hsa-miR-3201 hsa-miR-448 hsa-miR-4791 hsa-miR-486-5p
